# establishment or maintenance of apical/basal cell polarity (GO:0035088)

Organism: Drosophila melanogaster
Source: FlyEnrichr library GO Biological Process GeneRIF Predicted zscore
Set type: genes predicted for the term from their co-expression with genes already linked to it

Genes (44):
AGO1 brat chn CtBP DCP2 Delta dlp EcR ed emc Eph ewg fz fz2 grh Gug gukh Inx2 jing mirr N noc numb Pc PlexB
pon Psi pyd RhoGAPp190 rump S sdk seq shg stau Sxl TBPH ths Tnks trn Utx wde Wnt5 zld
